Disease: hereditary nonpolyposis colorectal cancer type 5
Species: Rattus norvegicus
Database: Alliance of Genome Resources disease annotations
Description: A Lynch syndrome that has material basis in heterozygous mutation in the MSH6 gene on chromosome 2p16.
Identifier: DOID:0070272
Synonyms: hereditary nonpolyposis colon cancer type 5; HNPCC5; Lynch syndrome 5
Parent terms: is a Lynch syndrome
Evidence codes: IEA electronic annotation; IMP mutant phenotype

Associated genes (1):
- Msh6 (mutS homolog 6): implicated, IMP PMID:18417481; IMP (Msh6<m1Hubr>) PMID:18417481 | implicated via orthology, IEA based on MSH6 (Hsa)
